microRNA set: glycogen biosynthetic process (GO:0005978)
Species: Mus musculus
Database: miEAA, GO Annotations indirect mature

microRNAs (30):
- mmu-let-7b-5p
- mmu-miR-101a-3p
- mmu-miR-122-5p
- mmu-miR-1251-5p
- mmu-miR-129-5p
- mmu-miR-149-5p
- mmu-miR-150-5p
- mmu-miR-155-5p
- mmu-miR-182-5p
- mmu-miR-185-5p
- mmu-miR-186-5p
- mmu-miR-199a-3p
- mmu-miR-19a-3p
- mmu-miR-19b-3p
- mmu-miR-207
- mmu-miR-214-3p
- mmu-miR-29b-1-5p
- mmu-miR-335-3p
- mmu-miR-340-5p
- mmu-miR-342-5p
- mmu-miR-3473a
- mmu-miR-3473c
- mmu-miR-362-5p
- mmu-miR-669n
- mmu-miR-692
- mmu-miR-694
- mmu-miR-709
- mmu-miR-712-5p
- mmu-miR-882
- mmu-miR-9-5p
